Organism: Homo sapiens
Source: Enrichr
Each entry lists genes annotated to a Gene Ontology biological process.

BMP4, CTNND1, SULF1, TACSTD2, TBX2, TNF (Negative Regulation of Morphogenesis of an Epithelium (GO:1905331))
ADGRG1, COL3A1, CX3CL1, NEXMIF, SRGAP2, TNN (Negative Regulation of Neuron Migration (GO:2001223))
CERS2, EPHA4, FIGNL2, INPP5F, PTPRS, RTN4R, RTN4RL1, THY1 (Negative Regulation of Neuron Projection Regeneration (GO:0070571))
CCL21, CCL25, CCL28, CXCL12, PLCB1, PTGER4 (Negative Regulation of Cellular Extravasation (GO:0002692))
BMAL1, CLOCK, CRY1, CRY2, PER1, PHB1 (Negative Regulation of Nuclear Receptor-Mediated Glucocorticoid Signaling Pathway (GO:2000323))
DAAM2, DRD3, HES1, HES5, NF1, NOTCH1, TMEM98 (Negative Regulation of Oligodendrocyte Differentiation (GO:0048715))
ATRAID, EIF2AK2, GDPD2, GREM1, MN1, NELL1, PLXNB1, SFRP1 (Negative Regulation of Osteoblast Proliferation (GO:0033689))
GLA, MT3, NOSIP, OXA1L, PRDX5 (Negative Regulation of Oxidoreductase Activity (GO:0051354))
CYLD, DLG1, DSG3, DUSP1, DUSP10, EZR, PTPN22, TREM2 (Negative Regulation of p38MAPK Cascade (GO:1903753))
CNKSR3, DMTN, GADD45A, NLRP2B, PAQR3, PTEN, RASSF2 (Negative Regulation of Peptidyl-Serine Phosphorylation (GO:0033137))
CADM4, DMTN, PARD3, SIRT2, TTC36 (Negative Regulation of Peptidyl-Threonine Phosphorylation (GO:0010801))
ABL1, ARHGAP6, CCL19, CCL21, CCR7 (Positive Regulation of Phospholipase C/protein Kinase C Signal Transduction (GO:0141214))
ARPP19, CHP1, EPM2A, MAST3, URI1 (Negative Regulation of Phosphatase Activity (GO:0010923))
CAV1, NR1H2, NR1H3, PROM2, STX1B (Negative Regulation of Pinocytosis (GO:0048550))
CTSZ, PLAT, PLAU, SERPINE1, SERPINE2, SERPINF2, THBS1 (Negative Regulation of Plasminogen Activation (GO:0010757))
KCNE3, KCNE5, KCNH2, NEDD4, NEDD4L, WWP2 (Negative Regulation of Potassium Ion Export Across Plasma Membrane (GO:1903765))
CDK1, DYNC1H1, MAD1L1, NUMA1, SPAG5, TTL (Regulation of Metaphase Plate Congression (GO:0090235))
CHP1, EPHA7, ERRFI1, MOB1B, NEK10, RASSF2, TOM1L1, VEGFA (Regulation of Protein Autophosphorylation (GO:0031952))
BARD1, FAM76B, PARK7, RANGAP1, SP100 (Negative Regulation of Protein Export From Nucleus (GO:0046826))
BAG5, HDAC4, METTL21A, PDCD5, PDCL3, SNRNP70 (Negative Regulation of Protein Folding (GO:1903333))
ARL13A, ARL13B, ARL3, BBIP1, RAB29, RABEP1, WDR19 (Protein Localization to Ciliary Membrane (GO:1903441))
ARRB1, GDI2, GRK2, IFT27, LZTFL1 (Negative Regulation of Protein Localization to Cilium (GO:1903565))
BAG4, C11orf65, DNAJA1, LMAN1, LRRK2, MAPT, SIAH3 (Negative Regulation of Protein Localization to Mitochondrion (GO:1903748))
CEP63, GPS2, PARP10, PLAA, PPIA, STK33, TRIM44, TTC36 (Negative Regulation of Protein Polyubiquitination (GO:1902915))
CTTNBP2NL, FILIP1, FILIP1L, KLHL21, LUZP1, SACK1H (Protein Localization to Cytoskeleton (GO:0044380))
CAPN3, CTNNB1, FSCB, GNL3L, MAGEA2, PARK7, PIAS3 (Negative Regulation of Protein Sumoylation (GO:0033234))
DMTN, GDI1, INPP5K, ITGB1BP1, KCNE1, USP17L2 (Negative Regulation of Protein Targeting to Membrane (GO:0090315))
ADD1, CDH5, CLDN5, F11R, PROC, S1PR2 (Positive Regulation of Establishment of Endothelial Barrier (GO:1903142))
CLEC16A, HDAC6, IRAK3, PHF23, RUBCN, SLN, TMEM39A, UBQLN4 (Negative Regulation of Protein-Containing Complex Disassembly (GO:0043242))
AP1AR, LDLR, OPTN, PCSK9, TRAT1 (Negative Regulation of Receptor Recycling (GO:0001920))
DCANP1, GRK2, NEUROG1, PDE4B, PDE4D, TIFAB (Negative Regulation of Relaxation of Muscle (GO:1901078))
GGT7, KEAP1, MACROH2A1, MCTP1, RBX1, USP25 (Negative Regulation of Response to Oxidative Stress (GO:1902883))
ARG1, DNAJA3, NR1H2, NR1H3, OTOP1, PARP14, PPARG, PTPN2 (Negative Regulation of Response to Type II Interferon (GO:0060331))
CALR, CNOT1, CYP26A1, CYP26B1, CYP26C1, EZH2, PRAME (Negative Regulation of Retinoic Acid Receptor Signaling Pathway (GO:0048387))
AKIRIN1, EPHB1, MSTN, SIRT2, SIX4 (Negative Regulation of Satellite Cell Differentiation (GO:1902725))
AKIRIN1, EPHB1, MSTN, MYOCD, SIRT2, SIX4 (Negative Regulation of Skeletal Muscle Cell Differentiation (GO:2001015))
ADRB3, DOCK4, DOCK5, PRKG1, SOD1 (Negative Regulation of Smooth Muscle Contraction (GO:0045986))
AGT, CAMK2D, COMMD1, NEDD4L, OSR1, PCSK9, PRKCE, STK39 (Negative Regulation of Sodium Ion Transmembrane Transport (GO:1902306))
ABCA2, BMP2, BMP5, NR0B1, UGT1A1, UGT1A8, WNT4 (Negative Regulation of Steroid Metabolic Process (GO:0045939))
APOE, CHLSN, ERLIN1, ERLIN2, INSIG1, MARCHF6, SCAP (Negative Regulation of Sterol Biosynthetic Process (GO:0106119))

Collection: GO Biological Process 2026
